Organism: Homo sapiens
Source: Harmonizome dataset DisGeNET Gene-Disease Associations
Set type: disease
Association: gene-disease associations curated from genetic association studies
Measurement: genetic association by data aggregation from genome-wide association and other genetic association studies

Genes (96):
- ADAM19 (ADAM metallopeptidase domain 19)
- ADRB1 (adrenoceptor beta 1)
- ADRB2 (adrenoceptor beta 2)
- AKT1 (AKT serine/threonine kinase 1)
- ALK (ALK receptor tyrosine kinase)
- ANXA6 (annexin A6)
- BRAF (B-Raf proto-oncogene, serine/threonine kinase)
- BRCA2 (BRCA2 DNA repair associated)
- CAMTA1 (calmodulin binding transcription activator 1)
- CCN2 (cellular communication network factor 2)
- CD163 (CD163 molecule)
- CD274 (CD274 molecule)
- CD34 (CD34 molecule)
- CDK6 (cyclin dependent kinase 6)
- CDKN2A (cyclin dependent kinase inhibitor 2A)
- CDKN2C (cyclin dependent kinase inhibitor 2C)
- CEP85L (centrosomal protein 85L)
- CHGA (chromogranin A)
- CIC (capicua transcriptional repressor)
- COPA (coat protein complex I subunit alpha)
- CTLA4 (cytotoxic T-lymphocyte associated protein 4)
- DCN (decorin)
- DICER1 (dicer 1, ribonuclease III)
- DLC1 (DLC1 Rho GTPase activating protein)
- DRAP1 (DR1 associated protein 1)
- E2F3 (E2F transcription factor 3)
- EFNA3 (ephrin A3)
- EFS (embryonal Fyn-associated substrate)
- EMCN (endomucin)
- ENG (endoglin)
- EPO (erythropoietin)
- ERRFI1 (ERBB receptor feedback inhibitor 1)
- ETS1 (ETS proto-oncogene 1, transcription factor)
- EWSR1 (EWS RNA binding protein 1)
- FLT4 (fms related receptor tyrosine kinase 4)
- HIF1A (hypoxia inducible factor 1 subunit alpha)
- HRAS (HRas proto-oncogene, GTPase)
- HSP90AA1 (heat shock protein 90 alpha family class A member 1)
- KDR (kinase insert domain receptor)
- KIT (KIT proto-oncogene, receptor tyrosine kinase)
- KRAS (KRas proto-oncogene, GTPase)
- LAT (linker for activation of T cells)
- MAP2K7 (mitogen-activated protein kinase kinase 7)
- MDM2 (MDM2 proto-oncogene)
- MFGE8 (milk fat globule EGF and factor V/VIII domain containing)
- MITF (melanocyte inducing transcription factor)
- MTOR (mechanistic target of rapamycin kinase)
- MYC (MYC proto-oncogene, bHLH transcription factor)
- NOS3 (nitric oxide synthase 3)
- NUP160 (nucleoporin 160)
- PDK1 (pyruvate dehydrogenase kinase 1)
- PECAM1 (platelet and endothelial cell adhesion molecule 1)
- PIK3CA (phosphatidylinositol-4,5-bisphosphate 3-kinase catalytic subunit alpha)
- PIK3CB (phosphatidylinositol-4,5-bisphosphate 3-kinase catalytic subunit beta)
- PIK3CD (phosphatidylinositol-4,5-bisphosphate 3-kinase catalytic subunit delta)
- PIK3CG (phosphatidylinositol-4,5-bisphosphate 3-kinase catalytic subunit gamma)
- PLCG1 (phospholipase C gamma 1)
- PRDX2 (peroxiredoxin 2)
- PRKCI (protein kinase C iota)
- PROX1 (prospero homeobox 1)
- PRRX2 (paired related homeobox 2)
- PTEN (phosphatase and tensin homolog)
- PTPRB (protein tyrosine phosphatase receptor type B)
- RAF1 (Raf-1 proto-oncogene, serine/threonine kinase)
- RET (ret proto-oncogene)
- ROS1 (ROS proto-oncogene 1, receptor tyrosine kinase)
- RPS6 (ribosomal protein S6)
- S100A1 (S100 calcium binding protein A1)
- S100B (S100 calcium binding protein B)
- SERPINE1 (serpin family E member 1)
- SFRP2 (secreted frizzled related protein 2)
- SIRT1 (sirtuin 1)
- SIRT7 (sirtuin 7)
- SLC1A2 (solute carrier family 1 member 2)
- SLC29A1 (solute carrier family 29 member 1 (Augustine blood group))
- SLC3A2 (solute carrier family 3 member 2)
- SLC43A3 (solute carrier family 43 member 3)
- SLC7A5 (solute carrier family 7 member 5)
- SMAD2 (SMAD family member 2)
- SMUG1 (single-strand-selective monofunctional uracil-DNA glycosylase 1)
- SOX10 (SRY-box transcription factor 10)
- SYP (synaptophysin)
- TFE3 (transcription factor binding to IGHM enhancer 3)
- TIE1 (tyrosine kinase with immunoglobulin like and EGF like domains 1)
- TNFAIP3 (TNF alpha induced protein 3)
- TNFRSF8 (TNF receptor superfamily member 8)
- TP53 (tumor protein p53)
- TYMS (thymidylate synthetase)
- TYR (tyrosinase)
- UBASH3B (ubiquitin associated and SH3 domain containing B)
- VEGFA (vascular endothelial growth factor A)
- VWF (von Willebrand factor)
- WNT1 (Wnt family member 1)
- WWTR1 (WW domain containing transcription regulator 1)
- XPC (XPC complex subunit, DNA damage recognition and repair factor)
- YAP1 (Yes1 associated transcriptional regulator)

Gene list: Adult Angiosarcoma
Link: https://www.disgenet.org/browser/0/1/0/C0278592
